Unclear genes
Drosophila melanogaster, GenAge model organisms

Genes (3):
- mth (methuselah): manipulation: lifespan increase up to 35%
- Hsp70Ba (Heat shock protein 70 Ba): manipulation: lifespan increase and decrease
- Hsp22 (Heat shock protein 22): manipulation: lifespan increase and decrease
